DNALI1 (Homo sapiens): relations recorded in curated interaction databases

DNALI1 interacts with ABCF3 (IntAct/BioGRID/HPRD) [PMID 16169070]; ACTR3 (IntAct/BioGRID) [PMID 27173435]; AK8 (IntAct) [PMID 32814053]; AKAP9 (IntAct) [PMID 32814053]; ALAS1 (IntAct) [PMID 32814053]; ANXA4 (IntAct) [PMID 32814053]; ANXA8 (IntAct) [PMID 32814053]; AP3B1 (IntAct) [PMID 32814053]; APP (IntAct/BioGRID) [PMID 21832049, 32814053]; ARPC4 (IntAct/BioGRID) [PMID 27173435]; ASB9 (IntAct) [PMID 32814053]; ASIC4 (IntAct) [PMID 32814053]; ATF2 (BIND) [PMID 15546613]; ATP6V1B1 (IntAct) [PMID 32814053]; BCAT1 (IntAct) [PMID 32814053]; BECN1 (IntAct) [PMID 32814053]; BLOC1S3 (IntAct/BioGRID) [PMID 27173435]; CD209 (IntAct) [PMID 32814053]; CENPV (IntAct) [PMID 32814053]; CHMP7 (IntAct) [PMID 32814053]; DBNL (IntAct) [PMID 32814053]; DDI1 (IntAct) [PMID 32814053]; DNM2 (IntAct/BioGRID) [PMID 27173435]; DPP9 (IntAct) [PMID 32814053]; DPYS (IntAct) [PMID 32814053].
DNALI1 interacts with E2F1 (BIND) [PMID 11799066, 11799067, 15706352, 15731768]; E2F2 (BIND) [PMID 15706352]; E2F3 (BIND) [PMID 15706352]; E2F4 (BIND) [PMID 11799066, 11799067, 15525513, 15706352, 15782160, 15861133]; E2F8 (IntAct) [PMID 32814053]; EGR2 (BIND) [PMID 11909874]; EGR3 (BIND) [PMID 11909874]; EIF3F (IntAct) [PMID 32814053]; EIF3K (IntAct/BioGRID) [PMID 27173435, 32814053]; EPS8 (IntAct/BioGRID/HPRD) [PMID 16169070]; ESRP1 (IntAct) [PMID 32814053]; FAM135B (IntAct) [PMID 32814053]; FBXO30 (IntAct/BioGRID) [PMID 27173435]; FGF21 (IntAct) [PMID 32814053]; FOXM1 (BIND) [PMID 15654331]; FYN (IntAct) [PMID 32814053]; GABPB1 (IntAct) [PMID 32814053]; GINS3 (IntAct) [PMID 32814053]; GMPPA (IntAct) [PMID 32814053]; GSN (IntAct/BioGRID) [PMID 27173435]; HTT (BIND/IntAct/BioGRID) [PMID 15383276, 17500595, 32814053]; IFI35 (IntAct) [PMID 32814053]; IQUB (IntAct) [PMID 32814053]; ITGB3BP (IntAct) [PMID 32814053]; JARID2 (BIND) [PMID 15542826].
DNALI1 interacts with JUN (BIND) [PMID 15546613]; KDM5A (BIND) [PMID 15949438]; KLF15 (IntAct) [PMID 32814053]; KLF5 (IntAct) [PMID 32814053]; LGALS9C (IntAct) [PMID 32814053]; LRRC61 (IntAct) [PMID 32814053]; LZTS2 (IntAct) [PMID 32814053]; MBD1 (BIND) [PMID 14633992]; MECP2 (BIND) [PMID 14633992]; MED19 (IntAct) [PMID 15175163]; MED29 (IntAct) [PMID 15175163]; MED6 (BIND) [PMID 15808511]; METTL27 (IntAct) [PMID 32814053]; MSGN1 (IntAct/BioGRID) [PMID 32296183]; MT2A (IntAct) [PMID 32814053]; OTUB1 (IntAct) [PMID 32814053]; OTUD7B (IntAct) [PMID 32814053]; PADI3 (IntAct) [PMID 32814053]; PAIP2 (IntAct) [PMID 32814053]; PARP1 (BIND) [PMID 15808511]; PFN2 (IntAct/BioGRID) [PMID 27173435]; PIGP (IntAct) [PMID 32814053]; POLR2A (BIND) [PMID 15899964]; PPP1R21 (IntAct) [PMID 32814053]; PRMT6 (IntAct/BioGRID) [PMID 23455924].
DNALI1 interacts with RAP1GAP (IntAct) [PMID 32814053]; RB1 (BIND) [PMID 15949438]; RBL2 (BIND) [PMID 15525513, 15861133]; REX1BD (IntAct) [PMID 32814053]; RGR (IntAct) [PMID 32814053]; RHOBTB1 (BIND) [PMID 15949438]; RNF31 (IntAct) [PMID 32814053]; SESTD1 (IntAct/BioGRID) [PMID 27173435]; SIAH1 (IntAct/BioGRID) [PMID 25416956]; SMARCA4 (BIND) [PMID 15780937]; SMARCD1 (IntAct) [PMID 32814053]; SPATA12 (IntAct) [PMID 32814053]; TAF1 (BIND) [PMID 15899964, 15988478]; TBL1XR1 (IntAct) [PMID 32814053]; TBRG1 (IntAct) [PMID 32814053]; THAP3 (IntAct) [PMID 32814053]; THRA (BIND) [PMID 15808511]; TMTC1 (IntAct) [PMID 32814053]; TP53BP1 (IntAct) [PMID 32814053]; TSC1 (IntAct) [PMID 32814053]; TTC33 (IntAct) [PMID 32814053]; UBE2A (IntAct) [PMID 32814053]; VSX2 (IntAct) [PMID 32814053]; WDR83 (IntAct) [PMID 32814053]; YRDC (IntAct) [PMID 32814053].
DNALI1 interacts with ZBTB33 (BIND) [PMID 15543138]; ZNF333 (IntAct) [PMID 32814053]; ZNF488 (IntAct) [PMID 32814053]; ZXDC (IntAct) [PMID 32814053].